Organism: Mus musculus
Source: Gene Ontology annotations
Aspect: molecular function
Evidence codes: IDA direct assay; IEA electronic annotation; ISO sequence orthology; ISS sequence or structural similarity

Genes annotated directly (4):
- Ighmbp2 (immunoglobulin mu DNA binding protein 2): enables, IEA; ISS; ISO
- Mov10: enables, IEA; ISS; ISO
- Mov10l1: enables, IDA PMID:25762440; IEA
- Upf1: enables, IEA; ISO

GO term: 5'-3' RNA helicase activity
Unwinding of an RNA helix in the 5' to 3' direction, driven by ATP hydrolysis.
Identifier: GO:0032574
Synonyms: 5' to 3' RNA helicase activity; ATP-dependent 5' to 3' RNA helicase activity; ATP-dependent 5'-3' RNA helicase activity
Parent terms: is a RNA helicase activity
